Organism: Candida albicans SC5314
Source: Gene Ontology annotations
Aspect: biological process
Evidence codes: IMP mutant phenotype

Genes annotated directly (5):
- HYR1 (Hyr1p): acts upstream of or within, IMP PMID:20415594
- MNT1 (alpha-1,2-mannosyltransferase KTR1): acts upstream of or within, IMP PMID:18680523
- MNT2 (alpha-1,2-mannosyltransferase KRE2): acts upstream of or within, IMP PMID:18680523
- RAS1 (Ras family GTPase): acts upstream of or within, IMP PMID:11722734
- TUP1 (chromatin-silencing transcriptional regulator): acts upstream of or within, IMP PMID:18680523

Further genes annotated to more specific terms (12):
- HSP70 (Hsp70 family chaperone)
- CEK1 (mitogen-activated serine/threonine-protein kinase)
- NMD5 (Nmd5p)
- SCH9 (serine/threonine protein kinase)
- MAD2 (spindle checkpoint protein)
- BRG1 (GATA-type transcription factor BRG1)
- GOA1 (Goa1p)
- RIM101 (alkaline-responsive transcriptional regulator)
- PHO84 (phosphate transporter)
- NCE103 (carbonate dehydratase)
- FAS2 (trifunctional fatty acid synthase subunit)
- RCA1 (Rca1p)

GO term: symbiont-mediated perturbation of host defenses
A process in which a symbiont alters or subverts the normal execution of a host organism's defense response. The host defense response is mounted by the host in response to the presence of the symbiont. The host is defined as the larger of the organisms involved in a symbiotic interaction.
Identifier: GO:0030682
Synonyms: mitigation of host defenses by symbiont; perturbation of host defenses by symbiont
Parent terms: is a symbiont-mediated response to host defenses
Child terms with annotated genes: symbiont-mediated suppression of host defenses (5); symbiont-mediated perturbation of host phagocytosis (7); symbiont-mediated perturbation of host resistance gene-dependent defense response (4)
